Organism: Homo sapiens
Source: ChEA3, ARCHS4 co-expression library
Content: the 300 genes whose expression follows the factor's most closely across public RNA-seq samples

Co-expressed genes (300):
U2AF2, PRRC2A, ACIN1, HNRNPL, NOP9, RAD23B, EIF4G1, GANAB, BLTP2, SRRM2, FAM120A, NMTRS-TGA3-1, IGHD1-1, IGHD1-14, IGHD1-20, IGHD1-26, IGHD1-7, IGHD1OR15-1A, IGHD1OR15-1B, IGHD2-21, IGHD4-11, IGHD4-17, IGHD4-23, IGHD4-4, IGHD4OR15-4A,
IGHD4OR15-4B, IGHD5-12, IGHD5-18, IGHD5-24, IGHD5-5, IGHD5OR15-5A, IGHD5OR15-5B, IGHD6-13, IGHD6-19, IGHD6-25, IGHD6-6, IGHD7-27, IGHVIII-22-2, TRBD1, TRDD1, TRDD2, TRDD3, TRIM60P10Y, ELOCP4, ELOCP13, IGHD3OR15-3A, IGHD3OR15-3B, TSPY21P, KRTAP5-14P, PRPF8,
IPO7, PRPF19, YWHAEP2, TSPY16P, MTND3P3, HNRNPUL1, SUPT6H, IGHD2OR15-2A, IGHD2OR15-2B, PBX2, ELOCP9, LARP1, CDY8P, HNRNPA3, UBTF, GCN1, SF1, NACC1, MTND3P20, ATXN7L3, ANKRD52, HNRNPU, LRRC59, ACTR2, HDGF,
UPF1, HIRA, LMNB1, RCC2, DAZAP1, TAF15, KDM5C, FAM168B, SP1, FUS, SFPQ, CPSF7, ILF3, IGKV2D-36, DDX42, ISY1-RAB43, ELOCP10, ELOCP34, EEF2, TRIM28, SERBP1, KPNB1, SSRP1, XPO1, YBX1,
ZNF664, PABPC1, GLYR1, POM121, MTA2, TRRAP, HNRNPUL2, INPPL1, HUWE1, EIF4B, GNB1, LMNB2, USP9YP24, CRIPTOP1, SEC16A, SMG5, MOGS, HCFC1, BAG6, INCENP, PRKCSH, PCNX3, BRK1P2, TAOK2, EIF3B,
CNOT1, PLCG1, SRSF1, IGHVII-67-1, ZDHHC5, TRIP12, WDR82, NUFIP2, AKT1, APH1A, UBE3C, DDX17, UBE2Z, SMG7, ZNF512B, MYH9, PIEZO1, LENG8, CARM1, GATAD2A, PPP6R1, NFE2L1, SLC7A1, ATXN2L, ARF3,
SNRNP200, UBE2V1P7, ELOCP17, ANP32A, TM9SF3, HNRNPAB, CLUH, ZC3H7B, SZRD1, RAB35, KMT2D, ABL1, ZFP91, SF3A1, SREBF2, UBR4, RBMY2UP, CCAR2, NUP210, SMARCD2, LRPPRC, CANX, KDM2A, MLEC, NUP153,
MAZ, SNRNP70, HNRNPUL2-BSCL2, CHD4, USP7, DLST, TATDN2, HDLBP, HYOU1, PABPC4, CLTC, TCF20, TRAF7, ABCC1, HNRNPD, VARS1, SMCR8, GTF3C1, CAD, STRN, SKI, LSM14B, PURB, SRCAP, SENP3,
PAK2, EIF3A, PIP5K1A, CMTR1, GPR107, CHD3, BCL9L, PRRC2B, ZNF598, SEC61A1, YWHAG, MINK1, CIZ1, CDC42BPB, INTS1, DIAPH1, LASP1, SEPTIN9, NUP205, NEURL4, PPP1R9B, DHX9, SLC39A7, SRRT, TSSK5P,
MTPN, KIFC1, PRKDC, ERF, UBQLN4, FUBP3, PPP3R1, SND1, STT3B, RPL23AP42, ARHGDIA, ATP1A1, CREBZF, UBE2Q1, PES1, ABHD17AP7, MPRIP, NCAPD2, UBE2E1, RAVER1, PICALM, UBQLN1, PLCB3, MDC1, PCBP2,
FLNA, MTA1, PTPN11, ACTN1, PDS5A, ECPAS, CAPRIN1, SYMPK, WDR26, RPL4, ZC3H11A, CHMP4B, REPIN1, MYBBP1A, PATL1, TFDP1, PRR12, ESYT2, UBR5, TPT1, TRIM25, AP2B1, TOMM20, CALR, WNK1,
NELFB, ERGIC1, KDM3B, UBAP2L, TCF3, FBXL19, RBM12, FBRS, MGAT4B, KHNYN, OSBP, UBFD1, CPSF1, GTF2I, ANAPC2, NUS1, ELOCP11, ELOCP16, ANAPC1, SETD1A, LDB1, MSN, NSD1, EEF1A1, BAZ2A

Transcription factor: UBP1 (upstream binding protein 1)
